Organism: Saccharomyces cerevisiae
Source: YeastEnrichr library GO Biological Process 2018
Set type: genes annotated to a Gene Ontology biological process

Genes (9):
TOS3, UFD1, CDC48, SLT2, NPL4, CDC55, CET1, YPI1, SAK1

Gene set: regulation of protein localization to nucleus (GO:1900180)
